Set: Pyloric_cecum
Species: Homo sapiens
Database: Enrichr library Jensen TISSUES
Set type: genes or proteins expressed in a tissue or cell type
Resource: http://tissues.jensenlab.org/

Genes (11):
- ASL (argininosuccinate lyase)
- CCK (cholecystokinin)
- CPB1 (carboxypeptidase B1)
- CST2 (cystatin SA)
- ELOVL5 (ELOVL fatty acid elongase 5)
- GPD1L (glycerol-3-phosphate dehydrogenase 1 like)
- IP6K1 (inositol hexakisphosphate kinase 1)
- IP6K2 (inositol hexakisphosphate kinase 2)
- KLHL27 (kelch like family member 27)
- SLC15A1 (solute carrier family 15 member 1)
- XK (X-linked Kx blood group antigen, Kell and VPS13A binding protein)
